Organism: Homo sapiens
Source: Orphanet rare diseases and associated genes

Associated genes (1):
- KCNJ11 (potassium inwardly rectifying channel subfamily J member 11): disease-causing germline mutation(s), PMID:8923010 PMID:25733449

Disease: Autosomal recessive hyperinsulinism due to Kir6.2 deficiency
A rare, congenital, isolated hyperinsulinism disorder characterized by neonatal presentation of severe refractory hypoglycemia in the first two days of life, with limited response to medical management, sometimes requiring pancreatic resection. Newborns are often large for gestational age with mild to moderate hepatomegaly and diffuse form of hyperinsulinism due to Kir6.2 deficiency. Persistent hypoglycemia, hyperglycemia and type1 diabetes mellitus may develop later in life. Life-threatening hypoglycemic coma or status epilepticus have also been associated.
Identifier: ORPHA:79644
Parent terms: is a Diazoxide-resistant diffuse hyperinsulinism; is a Rare syndromic intellectual disability without multiple congenital anomalies/dysmorphic syndrome
